Organism: Homo sapiens
Source: Enrichr library Virus-Host PPI P-HIPSTer 2020
Set type: human proteins that interact, or are predicted to interact, with a virus or viral protein
Resource: http://phipster.org/

Genes (28):
ADRB2 APP BAG3 BRCA1 GRB2 H2AX MSN OR10A7 OR11H7 OR1E1 OR1S2 OR2L2 OR2T8 OR51T1 OR52E1 OR5T1 OR6C3 OR6C75 PIK3R1 SRC STAT1 STAT3 UBC VARS1 YWHAE
YWHAG YWHAQ YWHAZ

Gene set: Human betaherpesvirus 6 U51, GCR (gene: U51)
